retinitis pigmentosa 39
Danio rerio, Alliance of Genome Resources disease annotations

A retinitis pigmentosa that has material basis in mutation in the USH2A gene on chromosome 1q41.

Identifier: DOID:0110360
Synonyms: RP39
Parent terms: is a retinitis pigmentosa
Evidence codes: IEA electronic annotation

Associated genes (1):
- ush2a (Usher syndrome 2A (autosomal recessive, mild)): implicated via orthology, IEA based on USH2A (Hsa)
